# PMC9928866-Table1.DOCX-10-LMX1A LMX1A

Organism: Homo sapiens
Source: Enrichr library Rummagene transcription factors
Set type: gene sets mined from supplementary tables of open-access papers
Resource: https://rummagene.com/

Genes (13):
- STAT3 (signal transducer and activator of transcription 3)
- TCF3 (transcription factor 3)
- HNF4A (hepatocyte nuclear factor 4 alpha)
- USF2 (upstream transcription factor 2, c-fos interacting)
- CREB1 (cAMP responsive element binding protein 1)
- ETS1 (ETS proto-oncogene 1, transcription factor)
- ZNF354C (zinc finger protein 354C)
- PHOX2B (paired like homeobox 2B)
- GATA2 (GATA binding protein 2)
- HOXA4 (homeobox A4)
- IRF1 (interferon regulatory factor 1)
- PITX2 (paired like homeodomain 2)
- LEF1 (lymphoid enhancer binding factor 1)

Study: PMC9928866
